Lysosomal storage disease
Homo sapiens, Harmonizome dataset DISEASES Curated Gene-Disease Association Evidence Scores 2025

An inherited metabolic disorder that involve an abnormal accumulation of substances inside the lysosome resulting from defects in lysosomal function. (Human Disease Ontology, DOID_3211)

Set type: disease
Association: gene-disease associations by integrating evidence from manual literature curation
Measurement: association by literature curation

Genes (61):
MANBA, APOC3, LIPA, TRIB1, MBOAT7, CTNS, ABHD5, FUCA1, MAN2B1, LAMP2, TM6SF2, CYP27A1, NAGA, NEU1, PNPLA3, GCKR, CTSA, GLA, AGA, GALC, GNE, ASAH1, HEXA, ARSB, ARSA,
MCOLN1, GNPTG, GM2A, HEXB, HYAL1, DNAJC5, ATP13A2, GUSB, IDS, VPS33A, MFSD8, IDUA, CLCN6, GLB1, PSAP, GALNS, GNS, CTSF, CTSD, HGSNAT, PPT1, SMPD1, NPC1, GNPTAB, SGSH,
GRN, SUMF1, TPP1, CLN6, ARSK, KCTD7, NAGLU, CLN8, CLN3, CLN5, NPC2
